Organism: Drosophila melanogaster
Source: Alliance of Genome Resources disease annotations
Evidence codes: IEA electronic annotation

Associated genes (2):
- CCAP-R (Crustacean cardioactive peptide receptor): implicated via orthology, IEA based on NPSR1 (Hsa)
- Hr3 (Hormone receptor 3): implicated via orthology, IEA based on RORA (Hsa)

Disease: nocturnal asthma
A chronic asthma that is characterized by significant decline in pulmonary function and increase of airway inflammation at night. During sleep, recumbent posture causes a reduction in the lung volumes, respiratory muscle tone, and lung compliance. The overnight physiological abnormalities include: increased airway inflammation and decreased steroid responsiveness, increased pulmonary capillary blood volume, functional differences in blood/air volume ratios and mechanical coupling of the parenchyma to the airways.
Identifier: DOID:0080826
Parent terms: is a chronic asthma
